clustering of voltage-gated calcium channels
Danio rerio, Gene Ontology annotations

The process in which voltage-gated calcium channels become localized together in high densities.

Identifier: GO:0070073
Synonyms: clustering of voltage gated calcium channels; clustering of voltage-dependent calcium channels; voltage-gated calcium channel clustering
Parent terms: is a neuronal ion channel clustering
Aspect: biological process
Evidence codes: IGI genetic interaction; IMP mutant phenotype

Genes annotated directly (2):
- ctbp2a (C-terminal binding protein 2a): acts upstream of or within, IGI with ZFIN:ZDB-MRPHLNO-050902-4, ZFIN:ZDB-MRPHLNO-110325-2 PMID:21350006
- ctbp2l (C-terminal binding protein 2, like): acts upstream of or within, IGI with ZFIN:ZDB-MRPHLNO-050902-4, ZFIN:ZDB-MRPHLNO-110325-2 PMID:21350006; IMP PMID:21350006
